gga-miR-12295-3p
Gallus gallus, miRDB v6.0

Method: targets predicted by MirTarget, scored from 50 to 100; a score above 80 is most likely real

Predicted targets, score 80 to 90 (64):
SALL3, ERBB4, TOE1, BACE1, ZBTB7C, IGSF11, CYB5R1, DRP2, ZFYVE9, ATP2B4, UNC5D, DDOST, ASIC5, PBX3, IGDCC3, DIPK2B, GPC5, ATP8A2, MEGF11, NAT8L, PIP5K1C, CSNK1A1, SKI, ZNF512, CADNL,
ADAMTS8, TBC1D4, SLC38A12, CLEC16A, FHL3, RSPO4, LRRC10, JAM3, THOP1, WASF1, LEMD2, GMIP, TIMM23, THSD4, WFDC2, EP300, UBE4B, PTPN2, CYTH1, SEMA7A, BDP1, CCDC170, SHISA4, KIAA0930, XKR6,
CIPC, KLHDC3, SIRT4, CUL1, EOLA1, SRSF10, PLEKHB1, GCM1, NUDT3, KDM2A, CDO1, HSD3B1, CHD9, CA13

Predicted targets, score 90 to 100 (17):
PQLC3, STUM, FZD5, GNAO1, SLC7A11, MIB1, RIMS3, KIF15, MYO3AL, TAOK1, VSX1, NUDT2, PRTG, GGA3, KAZALD1, ABCF2, GIGYF2

Transcript models since retired from RefSeq, score 80 or more (46):
XM_015287784, XM_015298164, XM_004948010, XM_015287281, XM_416445, XM_015272625, XM_414166, XM_015297840, XM_015293536, XM_015298163, XM_004936311, XM_015298170, XM_015287278, XM_015287785, XM_015292386, XM_015291944, XM_015285700, XM_015279909, XM_015277408, XM_015287276, XM_015285341, XM_015277409, XM_004934602, XM_015287275, XM_015292379,
XM_015293146, XM_015298171, XM_015279900, NM_001012921, XM_015298167, XM_015298166, XM_015287787, XM_015281965, XM_015285343, XM_004950820, XM_015287786, XM_015298169, XM_421367, XM_015297072, XM_015287280, XM_015298650, XM_015279904, XM_015277446, XM_015276851, XM_004936312, XM_015298168
